microRNA set: 21895886
Species: Homo sapiens
Database: miEAA, miRBase Pubmed precursor

microRNAs (4):
- hsa-mir-5100
- hsa-mir-5571
- hsa-mir-5572
- hsa-mir-4524b
